Organism: Mus musculus
Source: Alliance of Genome Resources curated wild-type expression
Aspect: anatomical structure

Genes expressed here (22):
- Abhd2 (abhydrolase domain containing 2): (TS28, knock-in reporter) PMID:15721306
- Ager (advanced glycosylation end product-specific receptor): (TS24, immunohistochemistry) PMID:19679874
- Aif1 (allograft inflammatory factor 1): (TS28, immunohistochemistry) PMID:27135602
- Cav1 (caveolin 1, caveolae protein): (TS26, immunohistochemistry) PMID:11331305
- Col1a1 (collagen, type I, alpha 1): (TS23, immunohistochemistry) PMID:9880238
- Col1a2 (collagen, type I, alpha 2): (TS23, immunohistochemistry) PMID:9880238
- Col4a1 (collagen, type IV, alpha 1): (TS26, immunohistochemistry) PMID:11827796
- Cx3cr1 (C-X3-C motif chemokine receptor 1): (TS28, knock-in reporter) PMID:27135602; (TS24, knock-in reporter) PMID:27135602; 3 more
- Dlk1 (delta like non-canonical Notch ligand 1): (TS24, immunohistochemistry) PMID:30888503
- Dlk2 (delta like non-canonical Notch ligand 2): (TS24, immunohistochemistry) PMID:30888503
- Fam3c (FAM3 metabolism regulating signaling molecule C): (TS28, immunohistochemistry) PMID:27256505
- Fgfr1 (fibroblast growth factor receptor 1): (TS26, immunohistochemistry) PMID:12644244; (TS20, immunohistochemistry) PMID:12644244
- Fgfr2 (fibroblast growth factor receptor 2): (TS23, immunohistochemistry) PMID:12644244; (TS26, immunohistochemistry) PMID:12644244; 1 more
- Fgfr3 (fibroblast growth factor receptor 3): (TS23, immunohistochemistry) PMID:12644244; (TS20, immunohistochemistry) PMID:12644244; 1 more
- Fgfr4 (fibroblast growth factor receptor 4): (TS20, immunohistochemistry) PMID:12644244
- Grb10 (growth factor receptor bound protein 10): (TS22, knock-in reporter) PMID:12829789; (TS22, RNA in situ) PMID:12829789; 1 more
- Igf2 (insulin-like growth factor 2): (TS21, immunohistochemistry) PMID:18655203
- Lamc1 (laminin, gamma 1): (TS25, immunohistochemistry) PMID:22222602; (TS28, immunohistochemistry) PMID:22222602; 2 more
- Lamc3 (laminin gamma 3): (TS25, immunohistochemistry) PMID:22222602; (TS28, immunohistochemistry) PMID:22222602; 2 more
- Serpinh1 (serine (or cysteine) peptidase inhibitor, clade H, member 1): (TS23, immunohistochemistry) PMID:9880238
- Shroom2 (shroom family member 2): (TS28, immunohistochemistry) PMID:17666436
- Ttr (transthyretin): (TS21, immunohistochemistry) PMID:18655203

Further genes annotated to more specific terms (7):
- Cd2ap (CD2-associated protein)
- Chmp1a (charged multivesicular body protein 1A)
- Dmrt3 (doublesex and mab-3 related transcription factor 3)
- Dmrta2 (doublesex and mab-3 related transcription factor like family A2)
- Foxj1 (forkhead box J1)
- Myo7a (myosin VIIA)
- Slc29a4 (solute carrier family 29 (nucleoside transporters), member 4)

Structure: choroid plexus epithelium
Identifier: EMAPA:36608
Parent terms: part of choroid plexus
Child terms with annotated genes: 4th ventricle choroid plexus epithelium (9); lateral ventricle choroid plexus epithelium (9); 3rd ventricle choroid plexus epitheilum (2)
